aspirin
Homo sapiens, DSigDB

Evidence: approved drug, ChEMBL activity

Targets (5):
- PTGS1 (prostaglandin-endoperoxide synthase 1)
- CYP2D6 (cytochrome P450 family 2 subfamily D member 6 (gene/pseudogene))
- CYP2C9 (cytochrome P450 family 2 subfamily C member 9)
- CYP1A2 (cytochrome P450 family 1 subfamily A member 2)
- CYP3A4 (cytochrome P450 family 3 subfamily A member 4)
